Organism: Bos taurus
Source: Gene Ontology annotations
Aspect: biological process
Evidence codes: IEA electronic annotation

Genes annotated directly (1):
- RTEL1 (regulator of telomere elongation helicase 1): involved in, IEA

Further genes annotated to more specific terms (1):
POT1

GO term: positive regulation of telomeric loop disassembly
Any process that activates or increases the frequency, rate or extent of telomeric loop disassembly.
Identifier: GO:1904535
Synonyms: positive regulation of T loop disassembly; up regulation of T loop disassembly; up regulation of telomeric loop disassembly; up-regulation of T loop disassembly; up-regulation of telomeric loop disassembly; upregulation of T loop disassembly
Parent terms: is a positive regulation of telomere maintenance; is a regulation of telomeric loop disassembly
Regulates: positively regulates telomeric loop disassembly
Child terms with annotated genes: positive regulation of telomeric D-loop disassembly (1)
